# ZBTB44 (zinc finger and BTB domain containing 44)

Organism: Homo sapiens
Source: ChEA3 tissue library, lymphatic
Content: genes co-expressed with the factor in samples of this tissue

Co-expressed genes (300):
ASXL2, MSL2, DOCK11, ARAP2, PDS5A, MGA, ALG10B, DYRK2, RICTOR, CARF, MCM9, LYST, LEMD3, CEP85L, BICRAL, AGO3, DDX6, TASOR, CREBRF, DCP2, ZNF641, NSD1, PHF20L1, PTAR1, THAP6,
BRWD1, PHC3, ITGA4, DELEC1, UBXN7, ZNF808, ANGEL2, ZNF148, EPC2, RASGRP1, MAN2A1, VPS8, CEP350, KANSL1, PHIP, ERBIN, ZNF254, TOP2B, ARFGEF1, PIKFYVE, RBM12B, MYO9A, ZNF429, DGKE, APAF1,
SCAF11, ACSM6, RAB3IP, MCPH1, FYB1, KDM5A, RBM33, CEP97, TRBV10-3, CHD1, TNKS2, WDR7, GLCCI1, ZNF708, ZNF8, HIPK1, UBR1, LRIG2, PUM2, SYNRG, SMCHD1, FRYL, STAG2, ZNF800, TAFA2,
ARHGAP19, DOP1A, ZNF776, ATF2, NUFIP2, PBRM1, ETS1, LNPEP, VWA8, CTDSPL2, ABHD18, CTD-2207O23.3, ATP10B, SP3, ZBTB37, KANSL1L, SLC12A6, PAG1, PLCL2, EDEM1, ZNF445, CASD1, CCNT1, PIK3CA, GPATCH2L,
AL023806.1, OSBPL8, DHX36, THEMIS, ATP11B, SOCS7, PPP4R3A, SLAIN1, MAP3K2, ZBTB1, PTPRC, HYCC2, SPG11, FBXL4, MED13L, BIRC6, MBTD1, N4BP2, H2BC21, APBB1IP, SCAI, CNOT6L, SETDB2, NPAP1, KIAA1958,
IL17RA, PDS5B, ERV3-1, OTULIN, OTUD3, UTP14C, SON, NR2C2, NCBP3, CBL, SUZ12, ZNF264, PLCL1, SSH2, NR3C1, ITPKB, IKZF1, RP11-274B21.1, ATM, ZNF493, LRRN2, MED28, CEP120, ALMS1, ZC3H11D,
PDE7A, CHD9, DNAJB14, HEATR5B, LBH, CCDC171, ZNF557, RALGAPA1, EPM2AIP1, HECA, TMEM161B, RIF1, IKZF2, ACSS1, CCDC186, AKAP9, LY75, UTY, ATR, SIKE1, RNF169, ZNF440, EPB41, HELB, PRP4K,
CCDC7, ZNRF2, ZNF626, RP11-124L9.2, TRIM52, CHD6, TAB3, CYB5R5, NAA16, CCDC66, PAXIP1, MORC3, XRN1, CENPUP2, IRAK4, PTP4A2, IQGAP2, S100PBP, ZNF141, TOPBP1, XPO4, BPTF, USF3, WDR5B, ICE1,
H2BC26, KAT6B, SMG1, DLEU1, ZDHHC2, MED13, CTD-2245F17.3, NSD3, DENND1B, GRAP2, MAP2K4, TRAPPC10, RP11-632K20.7, VCPIP1, CTCF, SP4, NIN, DCAF17, GGNBP1, ZNF644, INTS6, IREB2, VPS13C, BCL11B, USP34,
MTAP, AKAP5, LCOR, MDM4, RESF1, GDAP2, ATP7A, RSBN1, APC, ZNF24, AKR1D1P1, ARID2, RBM15, AP5M1, GPR155, RC3H1, ZNF280D, ASPA, TRIM4, SEMA4D, TUT4, ZNF678, ZBTB24, METTL16, CRLF3,
CCSAP, CERKL, SF3B1, ZBTB25, CNTRL, TLK2, DIP2B, ZNF100, CD3G, ZNF607, KLF13, CASK, ZNF483, WDR26, AP4S1, GCNT4, ZBTB11, ZNF623, INTS2, CTC-559E9.6, TRAJ56, CNOT1, ERVW-1, EPC1, ZNF558,
NKTR, PCM1, FOXN2, ADGB, PI4KA, DZIP3, RBL2, APPL2, AKAP10, SP1, TBC1D5, RC3H2, STAT5B, GTPBP8, ZFC3H1, ZNF665, NXPE3, VPS13B, MSI2, HOOK3, TRAV22, DCAF16, PCNX1, CGGBP1, DYRK1A
